Gene list: Sertindole
Species: Homo sapiens
Database: Enrichr library IDG Drug Targets 2022
Set type: protein targets of a drug or compound
Resource: https://drugcentral.org/

Genes (26):
HTR1B, ADRA1B, HTR1A, ADRA1D, HTR1D, HTR2C, ADRB2, DRD1, KCNH2, HTR7, ADRA2A, DRD3, CHRM3, DRD4, ADRA1A, ADRA2B, HTR1E, HTR1F, HTR2A, ADRB1, HTR6, HTR2B, ABCB1, HRH1, DRD2,
ADRA2C
